Organism: Homo sapiens
Source: ChEA3 tissue library, brain
Content: genes co-expressed with the factor in samples of this tissue

Co-expressed genes (300):
RP3-461P17.6, DUXAP6, RP11-492C2.1, PRPS1L1, NPC1L1, CAPZA3, NPEPPS, ASNSP6, OR7E1P, ERCC8, RPS3AP24, RP4-635A23.4, PRSS27, MEP1A, RP11-124L9.1, APOOP5, NPM1P10, POLR1G, KRT6B, RIBC2, HAUS6, SAXO2, SLC19A3, PNLIPP1, RP1-76C18.1,
COX17P1, TRPM8, MTNR1A, SH2D3A, CH17-260O16.1, CTB-147N14.7, ZNF383, HAMP, RP11-124D2.7, NUSAP1, CTD-2195M18.2, RP11-250H24.2, TMEM236, CTC-281F24.3, RP11-481L19.2, CST9L, AC008565.1, OR2G6, ZNF969P, ZNF101, GUSBP3, MTCO2P20, TYW5, TMEM170A, HAT1,
CHD7, OR2S2, DENND2C, RP11-153I24.5, ZNF665, PAICS, HELLS, CYP2W1, TCF23, SKA1, XXBAC-B562F10.11, CNOT9, RP11-307A17.2, GOLGA2P8, ASCL4, DELEC1, RHOH, ZNF286A, CBX5, SENP1, EPPIN, HNRNPA1P50, ZBTB8A, SERPINB10, NCKAP1L,
SLFN12L, CTCFL, RP11-461G12.2, ARHGAP11B, ANKRD10, SEC14L6, H2AZ1, LRRC74B, MTF2, RAD52, RP11-597G23.1, AC074019.2, PTTG1, DCLRE1C, SLC36A2, PKD1L2, KIF2B, IKZF3, TMEM105, SINHCAF, C5AR2, CRLF3, TNFRSF9, PDE6A, TOR1AIP2,
STRN3, MSH5, HYAL4, NPM1P12, NPFFR1, NUGGC, ARHGAP15, ARHGAP19, SRP9, MAPK1IP1L, RP11-229P13.2, HCAR1, FANCD2, PRPF40A, GOLGA6L6, C1orf167, SNRPGP10, CTD-2521M24.4, DCUN1D1, ATP6V0A2, NANOG, HMGN2, AEBP2, NUP107, SAR1A,
ERN2, HNRNPA1P10, LDHAL6CP, TOB2P1, MMS22L, IL12RB1, SACK1F, CENPK, CHEK1, ZFP42, AC005019.2, SLC9A7P1, SRSF3, PSMD10P2, CKAP2, F2RL3, CA5A, ARID2, YWHAQP5, LSM5, ZBTB8B, ZNF430, MTPAP, ZNF660, NEK5,
LY9, WTAP, FGD4, TIMELESS, UBE2T, LILRB5, AC110926.4, AP002962.1, OSTC, LSM12, APELA, TMEM33, RP11-163O19.11, SOAT1, THRAP3, PTK6, ATP6V0D2, IQCF3, PHIP, SLC25A45, ZNF442, CSNK1A1, SMIM31, ACSM2A, SP8,
HMGA2, GALR1, CRX, RP11-460G11.2, SHISAL2A, DNAJB7, PTGIR, KIN, STXBP4, SRSF6, PIGW, TRIM72, SPC24, RBBP5, SPN, KLRK1, NHSL1, RNASEL, MCOLN3, ZNF567, NUP43, POTEC, ALDH1B1, NUP155, OPRD1,
TP53, CHP1, CATSPERB, GPATCH2, GTF2E1, MRLN, TNFAIP8, CYP1A2, TNNC1, PKD2L2, TMEM154, RO60, C18orf54, TCF12, CASP10, PSMA6, APOL4, SET, HTN1, HNRNPA1P38, SHPRH, EXOSC8, XKR5, TRIM73, RHEX,
DDX52, IFT43, PRRG4, FRG1DP, SMC2, RANBP17, WEE1, TMEM209, CXXC4, ADH4, TSPAN6, AMD1P4, CIROZ, SFTPB, ILF2, ZNF791, KCNA7, RPL7P8, NBPF14, RP11-673C5.1, CCDC38, EYA3, EIF4E, C1orf56, TMSB15A,
RP11-386I23.1, OCLN, LEP, RP4-635E18.9, SALL3, ARF6, RP1-296G17.3, CTC-543D15.1, RP11-153M7.3, SF3B6, ADNP, IZUMO2, JADE1, FGD2, RRM1, ZNF70, MCM3, CLNS1A, NIBAN3, PAFAH1B2, EFCAB3, LCLAT1, ZNF85, HMGB1, CDKAL1,
TMEM68, SLC5A5, HMGB2, CCR4, GFI1B, FAM76A, EIF2S3, FBXO48, KCNE1, TOB1, ATP8B3, DDX3Y, SOX9, MR1, PCLAF, QTRT2, PACRGL, TLK1, SCIN, MDS2, REDIC1, EZH2, SLX4IP, TSLIG1, IYD

Transcription factor: ZNF813 (zinc finger protein 813)
